WNT3A (Homo sapiens): relations recorded in curated interaction databases

WNT3A interacts with AFM (IntAct) [PMID 26902720]; APCDD1 (IntAct/DIP) [PMID 20393562]; CANX (IntAct/BioGRID) [PMID 26186194, 28514442, 33961781]; CHRNA5 (BioGRID) [PMID 33961781]; DLG1 (HPRD) [PMID 12067714]; DLG2 (HPRD) [PMID 12067714]; DLG4 (HPRD) [PMID 12067714]; DNAJC3 (BioGRID) [PMID 33961781]; FEM1B (IntAct/BioGRID) [PMID 26186194, 28514442, 33961781]; FZD1 (BioGRID/HPRD) [PMID 10557084, 14739301]; FZD2 (IntAct/BioGRID) [PMID 19910923, 29748286]; FZD5 (IntAct) [PMID 17117926, 29748286]; GALNT18 (BioGRID) [PMID 33961781]; GPC3 (HPRD) [PMID 16227623]; HSPA5 (BioGRID) [PMID 26186194, 33961781]; INSR (BioGRID) [PMID 33961781]; JAG2 (BioGRID) [PMID 33961781]; KLHL9 (BioGRID) [PMID 33961781]; LAMC1 (BioGRID) [PMID 33961781]; LDLR (BioGRID) [PMID 33961781]; LGALS3BP (BioGRID) [PMID 28756229]; LRP1 (HPRD) [PMID 14739301]; LRP6 (IntAct/DIP/BioGRID/HPRD) [PMID 12897152, 14739301, 15459103, 19339249, 19910923, 20093360 and 3 more]; MANBA (BioGRID) [PMID 33961781]; NOTCH1 (BioGRID) [PMID 33961781].
WNT3A interacts with NOTCH2 (BioGRID) [PMID 33961781]; NOTUM (IntAct/DIP) [PMID 25731175]; PORCN (HPRD) [PMID 10866835]; PPP2R1B (IntAct/BioGRID) [PMID 26186194, 28514442, 33961781]; PPP2R2D (IntAct/BioGRID) [PMID 26186194, 28514442, 33961781]; PPP2R5A (IntAct/BioGRID) [PMID 26186194, 28514442, 33961781]; PPP2R5B (IntAct/BioGRID) [PMID 26186194, 28514442, 33961781]; PPP2R5C (BioGRID) [PMID 33961781]; PPP2R5D (IntAct/BioGRID) [PMID 26186194, 28514442, 33961781]; PPP2R5E (IntAct/BioGRID) [PMID 26186194, 28514442, 33961781]; RYK (BIND/HPRD) [PMID 15454084]; SDF2L1 (IntAct/BioGRID) [PMID 28514442]; ST14 (BioGRID) [PMID 33961781]; TIMP2 (BioGRID) [PMID 33961781]; TM9SF2 (BioGRID) [PMID 33961781]; TRAF2 (IntAct/BioGRID) [PMID 26186194, 28514442, 33961781]; WLS (IntAct/BioGRID) [PMID 22784633, 24768165, 33961781]; WNT1 (HPRD) [PMID 10557084]; WNT16 (BioGRID) [PMID 33961781]; WNT2 (HPRD) [PMID 10557084]; WNT3 (IntAct/BioGRID) [PMID 26186194, 28514442, 33961781].